Organism: Mus musculus
Source: Rat Genome Database disease ontology annotations
Evidence codes: IEP expression pattern; IMP mutant phenotype; ISO sequence orthology

Genes annotated directly (17):
- Ager (advanced glycosylation end product-specific receptor): IMP PMID:21099228; ISO PMID:21643645 | disease progression, IEP PMID:22305260
- Cd40 (CD40 antigen): ISO PMID:16494885
- Cd40lg (CD40 ligand): ISO PMID:16494885
- Ctnnb1 (catenin beta 1): ISO from CTD PMID:23223575
- Fgf23 (fibroblast growth factor 23): ISO PMID:30973285
- Gpx3 (glutathione peroxidase 3): treatment, ISO PMID:24370590
- Kl (klotho): IMP PMID:21115613
- Mgp (matrix Gla protein): ISO from CTD PMID:21705322
- Mir133b (microRNA 133b): ISO PMID:30973285
- Mir155 (microRNA 155): ISO PMID:30973285
- Mthfr (methylenetetrahydrofolate reductase): severity, ISO PMID:21394321
- Pla2g7 (phospholipase A2, group VII (platelet-activating factor acetylhydrolase, plasma)): ISO PMID:22340269
- Pth (parathyroid hormone): ISO PMID:23486515 | disease progression, ISO PMID:22634235
- Runx2 (runt related transcription factor 2): treatment, ISO PMID:31866376
- Smarca4 (SWI/SNF related, matrix associated, actin dependent regulator of chromatin, subfamily a, member 4): ISO PMID:30973285
- Spp1 (secreted phosphoprotein 1): ISO PMID:30973285
- Tagln (transgelin): ISO PMID:30973285

Further genes annotated to more specific terms (12):
- Abcc6 (ATP-binding cassette, sub-family C member 6)
- Agt (angiotensinogen)
- Atp5f1d (ATP synthase F1 subunit delta)
- Enpp1 (ectonucleotide pyrophosphatase/phosphodiesterase 1)
- Grp (gastrin releasing peptide)
- Gsn (gelsolin)
- Ifih1 (interferon induced with helicase C domain 1)
- Rigi (RNA sensor RIG-I)
- Sod1 (superoxide dismutase 1, soluble)
- Sod2 (superoxide dismutase 2, mitochondrial)
- Trappc12 (trafficking protein particle complex 12)
- Vkorc1 (vitamin K epoxide reductase complex, subunit 1)

Disease: Vascular Calcification
Deposition of calcium into the blood vessel structures. Excessive calcification of the vessels are associated with ATHEROSCLEROTIC PLAQUES formation particularly after MYOCARDIAL INFARCTION (see MONCKEBERG MEDIAL CALCIFIC SCLEROSIS) and chronic kidney diseases which in turn increase VASCULAR STIFFNESS.
Identifier: DOID:9006332
Synonyms: Vascular Calcifications; Vascular Calcinoses; Vascular Calcinosis
Parent terms: is a calcinosis
Child terms with annotated genes: arterial calcification of infancy (2); Aortic Calcification (11); Singleton Merten Syndrome (2)
